# histone H2AT120 kinase activity

Organism: Drosophila melanogaster
Source: Gene Ontology annotations
Aspect: molecular function
Evidence codes: IDA direct assay

Catalysis of the reaction: histone H2A-threonine (position 120) + ATP = histone H2A-phosphothreonine (position 120) + ADP. This reaction is the addition of a phosphate group to the threonine residue at position 120 of histone H2A.

Genes annotated directly (1):
- ball (ballchen): enables, IDA (has input FB:FBgn0001196) PMID:15078818

Identifier: GO:1990244
Synonyms: histone H2A-T120 kinase activity; histone H2AS120 kinase activity; histone kinase activity (H2A-T120 specific); histone threonine kinase activity (H2A-T120 specific)
Parent terms: is a protein serine/threonine kinase activity; is a histone H2A kinase activity
